microRNA set: GO0006479 protein methylation
Species: Mus musculus
Database: miEAA, miRWalk GO mature

microRNAs (11):
mmu-miR-125b-5p, mmu-miR-17-5p, mmu-mir-132, mmu-miR-340-5p, mmu-miR-15a-5p, mmu-miR-132-3p, mmu-miR-26a-5p, mmu-miR-425-5p, mmu-miR-124-3p, mmu-miR-9-5p, mmu-miR-21a-5p
